Organism: Mus musculus
Source: Gene Ontology annotations
Aspect: biological process
Evidence codes: IBA biological aspect of ancestor; IDA direct assay; IEA electronic annotation; IMP mutant phenotype; ISO sequence orthology; ISS sequence or structural similarity

Genes annotated directly (9):
- Haao (3-hydroxyanthranilate 3,4-dioxygenase): involved in, ISS; IEA; ISO
- Kynu (kynureninase): involved in, IEA; ISS; ISO
- Nadsyn1 (NAD synthetase 1): acts upstream of or within, ISO PMID:12547821 | involved in, IEA
- Nampt (nicotinamide phosphoribosyltransferase): acts upstream of or within, IDA PMID:15381699 | involved in, IEA; IBA
- Naprt (nicotinate phosphoribosyltransferase): involved in, IEA; ISO
- Nmnat1 (nicotinamide nucleotide adenylyltransferase 1): acts upstream of or within, IDA PMID:15381699; IDA PMID:16914673 | involved in, IMP PMID:27735788; IEA
- Nmnat2 (nicotinamide nucleotide adenylyltransferase 2): involved in, IEA; ISO
- Nmnat3 (nicotinamide nucleotide adenylyltransferase 3): acts upstream of or within, IDA PMID:16914673 | involved in, IEA
- Qprt (quinolinate phosphoribosyltransferase): involved in, IEA; IBA; ISO

Genes annotated directly: involved in, IEA (4):
Aspdh Kmo Nmrk1 Nmrk2

Further genes annotated to more specific terms (5):
- Afmid (arylformamidase)
- Ido1 (indoleamine 2,3-dioxygenase 1)
- Ido2 (indoleamine 2,3-dioxygenase 2)
- Pnp (purine-nucleoside phosphorylase)
- Slc25a51 (solute carrier family 25, member 51)

GO term: NAD+ biosynthetic process
The chemical reactions and pathways resulting in the formation of nicotinamide adenine dinucleotide (NAD+), a coenzyme that interconverts with its reduced form, NADH, in many redox and catabolic reactions. NAD+ is derived from various sources including vitamin B3.
Identifier: GO:0009435
Synonyms: NAD (oxidized) biosynthesis; NAD (oxidized) biosynthetic process; NAD (reduced) biosynthesis; NAD (reduced) biosynthetic process; NAD anabolism; NAD biosynthesis
Parent terms: is a purine nucleotide biosynthetic process; is a nicotinamide nucleotide biosynthetic process; is a NAD+ metabolic process
Child terms with annotated genes: 'de novo' NAD+ biosynthetic process from L-tryptophan (9); NAD+ biosynthetic process via the salvage pathway (10)
